# 436 genes up-regulated by SARS-CoV-2 in ferret trachea from GSE147507

Organism: Homo sapiens
Source: Enrichr library COVID-19 Related Gene Sets 2021
Set type: gene sets from coronavirus studies: infection signatures, host interactors and screen hits
Resource: https://maayanlab.cloud/covid19/

Genes (425):
CPAP, TLR3, DTWD1, LPL, AEBP2, LRGUK, USP31, NBEA, LARP4, SEMA3E, BLTP3B, MDFIC, CARNMT1, LGI1, ANKRD13C, ZNF566, LRP4, RFC4, OIT3, FOXP2, GPR155, LNX2, FNDC3A, ZBTB40, CASP10,
CENPE, FBXO45, GLMN, SLF2, CXADR, TLR6, EEIG2, REV3L, FAM3C, DDAH1, GOLGB1, RAB23, TLR1, STAM2, CSNK1G3, SULT1B1, GZMA, PPIP5K2, EYA4, SLC9A4, CLDN1, B2M, DNA2, KPNA5, KPNA3,
SLC4A5, THAP5, SYPL1, FNIP2, AP1S3, G2E3, PI4K2B, EXPH5, TMEM209, CHORDC1, ZYG11B, SCML2, HIPK3, RIOK3, TENT2, MIGA1, CD2AP, ZKSCAN1, DNAI4, HMGN3, MTRF1, FOXN2, LUM, DSG3, ST8SIA6,
MBNL1, PATJ, HYLS1, PDIK1L, ABCA12, IFIH1, DSTYK, EXOC1, TMTC3, SRFBP1, STK17B, GEN1, TFAM, KIF4A, PRDM10, DNAJC12, SKIL, LURAP1L, MECOM, ATP13A5, MBD4, KRT23, CLSPN, DNAJC10, BLTP3A,
JAKMIP2, SYTL5, EPSTI1, CNTLN, DDX6, SMC5, PIGN, NCAPG, PTPRD, ARAP2, FAM161A, SERPINB13, ANGEL2, EML6, NIPSNAP2, SHCBP1, MYO6, ERI2, ETAA1, RYBP, ERGIC2, STMN1, POF1B, DNAJB14, BDH2,
ABCE1, PHAX, TBC1D32, RBM46, AQP4, SYDE2, KYNU, ATRX, SMC2, SP3, CCDC158, SLC4A7, COMMD8, RDH14, TOP2A, CTSS, ABCC5, WDR19, KLHL24, ADGRL3, MGAT5, MYB, KLHL8, ZC3HAV1, CHST9,
TYW3, KLHL4, YES1, ZMPSTE24, SCEL, CDC14A, TMPRSS11A, SACK1B, STX7, DDX60, SAMD9L, FAM107B, SLC16A10, ATP13A3, REST, TMEM156, MTREX, CPNE3, GALNT3, CBFB, RBBP9, CCDC18, UBE2T, ZNF572, RSBN1,
ZNF654, DPY19L4, IFI44, ZNF277, SV2B, WDR72, FMR1, TRIM66, SGO1, IPO7, PMS1, BMPR1B, DGKB, EIF3M, STYK1, ECT2, RNF32, SLC30A1, BTBD3, SPTLC3, RGS22, GCNT4, CXCL9, PTPN20, GABPA,
DSC1, ERCC6L, STAG2, CCDC47, ZNF367, CDCA2, HEPACAM2, FMO2, TAPT1, ROBO1, HIPK1, KITLG, OCLN, KIF5B, LAYN, DENND6A, UBE4A, POLQ, DCDC2, MTR, MLF1, FNBP1L, MIER3, NHS, KIF1B,
HSPA13, XPOT, POGLUT3, ANXA10, SYT16, NIPBL, NEIL3, VPS13C, RAB8B, MIER1, DMC1, SLC38A9, CCP110, CPLANE1, UBL3, NR1D2, CEP76, ACSM3, XPO1, TTC33, TDRD1, MSH2, MTDH, SLC4A8, ZBED5,
FNIP1, RFX7, DSG2, CAV2, TRIM37, AGBL3, SSH2, TBC1D15, DIPK2A, C1D, TTK, UPK1B, ITGA2, CUL5, COL21A1, BROX, KIF15, CDC5L, ARRDC3, USP33, SNX13, UBR1, NAP1L1, CMPK2, CLPX,
ST8SIA4, MANEA, XRN1, SPAG17, ALCAM, SMC6, FLRT3, TXNIP, RAP2C, OSBPL11, CENPH, TMPRSS11D, MAL2, PKP2, SLC25A46, SIX4, RAD18, B4GALT6, RB1CC1, PRKACB, DLGAP5, METAP2, TWF1, TGFBR1, PPAT,
CAGE1, CDK8, PIP4P2, MTERF1, ALG6, SFMBT2, SLCO4C1, MAD2L1, GOLPH3L, SCAF11, SHC4, ARRDC4, EFR3A, GATM, MFAP3, ARPP19, ASXL2, CEP128, BTC, NEK2, ADAMTS14, ACAP2, CENPQ, SKA1, PPM1E,
SLC5A8, RASSF9, CPEB4, SLC9A7, QSER1, ERO1B, TIA1, KANSL1L, ELAVL4, BEST3, INTU, DCK, SAMTOR, NDC80, ZNF445, PPIG, AHCYL2, CEP55, HYCC1, CNIH1, TMEM168, SENP7, CCDC146, SKA2, CRISPLD1,
RNF168, OTUD4, PPP4R2, TNPO1, NXT2, CENPF, SULT1C4, MAN1A1, SMC4, NMD3, CKAP2, DMXL2, ZSWIM2, CD109, PON3, ZMYM1, MAP3K1, AHCTF1, ADSS2, DENR, FEM1B, TRHDE, N4BP2, MYO5C, KIF11,
ESCO2, TRIM2, PLK4, CETN3, DEPDC1, TXNDC9, FRS2, SEMA3C, HACD3, KIF21A, ZDHHC20, ATP8A1, ATP7A, OPA1, GINS4, HELLS, CCDC186, UFL1, P2RY10, CP, RNF138, HNF4G, WRN, ASPM, RPS6KA6,
PCM1, ANP32E, USP24, SLC30A4, EIF2A, TRAM1, CUL4B, CEP350, EIF3E, TMED7, ANKRD29, ERAP2, FRMPD2, DNAH5, AGO4, TRPM7, ITGAV, HHLA2, YME1L1, SCP2, DDIAS, SLU7, CCDC60, NUDT12, IPO5

Study: GSE147507
